Organism: Homo sapiens
Source: miEAA, HMDD precursor

microRNAs (1):
hsa-mir-146a

microRNA set: Creutzfeldt-Jakob Disease
